Organism: Homo sapiens
Source: Harmonizome dataset NURSA Protein Complexes
Set type: protein complex
Association: protein-protein complex associations by identification of protein in complex recovered using IP-MS
Measurement: protein complex by immuno-precipitation followed by mass spectrometry

Genes (41):
- RBBP7 (RB binding protein 7, chromatin remodeling factor)
- FLNA (filamin A)
- TUBA3E (tubulin alpha 3e)
- PSMC1 (proteasome 26S subunit, ATPase 1)
- HSPA1B (heat shock protein family A (Hsp70) member 1B)
- RUVBL2 (RuvB like AAA ATPase 2)
- HDAC1 (histone deacetylase 1)
- EEF1A1 (eukaryotic translation elongation factor 1 alpha 1)
- HNRNPU (heterogeneous nuclear ribonucleoprotein U)
- LMNA (lamin A/C)
- CLCN1 (chloride voltage-gated channel 1)
- EEF1G (eukaryotic translation elongation factor 1 gamma)
- DSP (desmoplakin)
- HSPA1L (heat shock protein family A (Hsp70) member 1 like)
- RPS6KA2 (ribosomal protein S6 kinase A2)
- TUBB (tubulin beta class I)
- EIF4A2 (eukaryotic translation initiation factor 4A2)
- HSP90AB1 (heat shock protein 90 alpha family class B member 1)
- HSPA5 (heat shock protein family A (Hsp70) member 5)
- MAD1L1 (mitotic arrest deficient 1 like 1)
- PCBP2 (poly(rC) binding protein 2)
- RPS6KA3 (ribosomal protein S6 kinase A3)
- TOP2A (DNA topoisomerase II alpha)
- FHL3 (four and a half LIM domains 3)
- GET4 (guided entry of tail-anchored proteins factor 4)
- HSPA8 (heat shock protein family A (Hsp70) member 8)
- RFC4 (replication factor C subunit 4)
- TUBB4B (tubulin beta 4B class IVb)
- PRDX1 (peroxiredoxin 1)
- UBQLN4 (ubiquilin 4)
- DSG1 (desmoglein 1)
- SEPTIN9 (septin 9)
- RPL11 (ribosomal protein L11)
- TUBB6 (tubulin beta 6 class V)
- PRX (periaxin)
- HSPA6 (heat shock protein family A (Hsp70) member 6)
- DCD (dermcidin)
- TUBB2A (tubulin beta 2A class IIa)
- UBQLN1 (ubiquilin 1)
- SHOC1 (shortage in chiasmata 1)
- DDX17 (DEAD-box helicase 17)

Set: EPI-1482-1 (RPS6KA3)
